Organism: Homo sapiens
Source: HGNC gene groups

Members (4):
VGLL1, VGLL3, VGLL2, VGLL4

Gene group: Vestigial like family (VGLL)
Identifier: HGNC group 367
